Organism: Mus musculus
Source: TFLink, small- and large-scale evidence

Targets (2):
- Nkx2-2 (NK2 homeobox 2)
- Nanog (Nanog homeobox)

Transcription factor: Tle3 (transducin-like enhancer of split 3)
